lipid metabolism variant WBPhenotype:0000725
Caenorhabditis elegans, WormEnrichr library Phenotypes WormBase 2018

Set type: genes associated with a phenotype

Genes (28):
- bec-1 (Beclin homolog)
- gpx-1 (Glutathione peroxidase 1)
- mboa-7 (Membrane-bound acylglycerophosphatidylinositol O-acyltransferase mboa-7)
- F54H5.11 (ncRNA)
- chup-1 (Cholesterol uptake protein 1)
- let-363 (Target of rapamycin homolog)
- daf-16 (Forkhead box protein O)
- klf-3 (Kruppel-like factor 3)
- sbp-1 (Processed sterol regulatory element binding protein sbp-1)
- cyp-31A2 (CYtochrome P450 family)
- smu-2 (Smu-2 suppressor of mec-8 and unc-52 protein)
- pha-4 (Defective pharyngeal development protein 4)
- atg-18 (Autophagy-related protein 18)
- pept-1 (Peptide transporter family 1)
- paqr-2 (Adiponectin receptor protein)
- mdt-15 (Mediator of RNA polymerase II transcription subunit 15)
- rab-5 (small monomeric GTPase)
- vit-6 (Vitellogenin-6)
- cav-2 (Caveolin-2)
- lipl-4 (Lipase lipl-4)
- acs-10 (fatty Acid CoA Synthetase family)
- vps-34 (Phosphatidylinositol 3-kinase catalytic subunit type 3)
- mgl-3 (G-protein coupled receptors family 3 profile domain-containing protein)
- pmt-1 (Phosphoethanolamine N-methyltransferase 1)
- sams-1 (putative S-adenosylmethionine synthase 1)
- daf-2 (Insulin-like receptor subunit beta;Protein kinase domain-containing protein;receptor protein-tyrosine kinase)
- nhr-8 (Nuclear hormone receptor family member nhr-8)
- drsh-1 (Ribonuclease 3)
